Organism: Homo sapiens
Source: TFLink, small- and large-scale evidence (part 1 of 5)

Targets (15755):
GCFC2, LIX1L, SYCE2, CRMP1, THAP7, TUBA3C, FOXO6, RNF19A, PRXL2C, TAF9, ZNF688, MAFA, CNOT2, LINGO4, WBP1, USF3, PEAR1, ADRB1, PEX11G, PRDM2, IGHD3-10, CNTROB, VWCE, MRGPRF, AP2A1,
KLHL30, NAA60, HLA-F, GMEB1, C2orf68, DEF8, CCNDBP1, SHANK2, GFOD2, TNFRSF21, UBE2R2, NCKAP1L, TYW1B, FSTL1, MED15, BPIFB4, SLC4A1AP, DRD1, HADHB, NCEH1, SRRM3, PDS5B, RCN1, HDHD5, SLC4A8,
EPS8L1, GID8, NACC2, IL12RB2, ARHGEF38, PAN2, FAM220A, RING1, HCN1, CCDC25, SLC15A1, ALYREF, PTGR3, USP12, RASGRF2, PRRG3, MSLN, FANCM, IL1R1, GIPC1, UBE2D1, MMP15, GPSM3, TTC39A, ZNF141,
STMND1, NOL7, LYNX1, PWWP2B, NPL, STAT5B, DEPDC5, ZBTB26, CACTIN, RAB27B, TOGARAM2, UBC, ZNF407, SLC46A1, DROSHA, POLR1E, VAMP5, SEMA3D, NLRC5, RUBCN, DUSP2, CYP2W1, SNURF, CDK18, QTRT2,
NEGR1, TMEM247, TRAPPC5, RAB11A, SPN, FBXW7, NLGN3, VAT1L, TNFRSF19, TRAJ6, TLNRD1, TRNT1, CIMIP6, CDA, CSRNP3, SASS6, CRYBG1, MEDAG, CA10, GRIN2C, ILDR2, TJP3, KLF10, IL17RE, PAXBP1,
RAB10, SAGE1, SSBP4, INHA, SUPV3L1, SEC24B, DGKA, TIMP1, CDK2, FCER1G, OAZ3, PLK3, DAB2IP, PPARA, ATXN7L2, CDR2L, ATF5, HBQ1, SKIL, PYY, GRPEL2, FAXC, COX6C, SPG21, TMED7,
EDA2R, CD22, MTM1, SPEF1, CFAP97, NPEPPS, EPC2, ABI3, HSPH1, KIRREL3, ZMYM2, FAM162A, ZFP41, CCDC3, ANKRD31, CNN1, LYPD3, PTGR2, TNFRSF9, WDR17, GNAL, SLC2A8, PSMA8, PHKG1, SLC2A3,
CLCN7, WDR13, IL12RB1, ELL3, SIM2, SLC46A3, RPL36A, HIF1AN, DEGS2, PTCD1, KRT10-AS1, TADA3, HOMER1, TNFRSF14, SHISAL2B, TXNDC11, PLPP7, MAGED2, PWWP3A, STRN4, PTDSS1, PDHX, DDX52, ZNF668, ABCA10,
APOC2, ERICH4, SLC31A2, CTRC, LHFPL1, GFPT2, B3GNT7, ECHDC2, RNF144A, GTF2A2, GLYAT, SALL3, AVPR1A, PDXDC1, MARCHF7, MAD2L1, ALKBH6, ISM2, DNAJC25-GNG10, MAML3, ZNF440, RNF183, ICE2, ADAMTS7, HK3,
AKNAD1, NARS2, OTULINL, CARS2, IFT38, RXFP4, CIB3, OR4K2, BPI, CRYBG2, TUT1, DRAM1, IGLV3-19, AATF, UROD, TRAJ19, PIK3R5, SETD5, SBK3, ZNF835, CAMK2B, JADE3, WASF2, SETD7, GAK,
HIF3A, ARID1A, DDX60L, POU6F2, RTN4R, LAPTM4A, B4GALNT4, PLA2G15, ANKRD33, ARHGEF10L, ZNF701, SCYL3, RAB3IL1, AQP6, KCNQ2, FKTN, MRPL17, OSR2, ARPP21, NOPCHAP1, BRD8, RPS6KA6, NFIX, DMRTA2, ZNF785,
NT5DC3, VMA22, ABCC1, FRMD6, GAL, EEF2KMT, PNMA8A, CHMP2B, IWS1, ANKHD1, CCT7, GLUD1, HOOK3, GAREM1, ACSF3, ARRDC3, NBN, MSRB2, INTS4, SLC38A6, ISL2, VPS28, MTUS1, MCM6, QPCT,
C2orf15, ZNF486, SRGAP2C, ERMARD, TEX22, LRRC41, NR1H3, SYNE4, CARINH, ADHFE1, CLIP1, TPM1, TFF3, RASSF9, MICB, TNXB, FILIP1L, WDR81, C9orf43, CHRNA9, ST7, KISS1, GPR176, BATF3, FNTA,
NOP14, ZC3H7A, L3MBTL4, IKBKG, FGFRL1, TMC1, HASPIN, SACM1L, CYSTM1, GARIN1A, ZNF653, HSPA13, RNASEH2C, TCTN2, ZNF280D, CAPRIN1, OTUD6A, MKS1, TMEM100, SFXN3, HACD3, FAM91A1, KIF25, DCAF12, PHGDH,
C8A, BRSK1, TAF7L, PPID, ASPM, AKAP17A, ALDH4A1, PLCL1, HEXIM2, NTF3, ENPP5, ATP6AP1L, GRSF1, TMEM266, ST6GAL1, FAM124B, ABHD13, ABTB1, MARCOL, C1orf105, PCTP, CACNB3, HGH1, SARM1, CAPS2,
KCTD19, BOLA1, ADAMTS14, PEX10, HSPA9, ADSS2, NCOA3, KCNAB1, FAN1, RAP1B, CZIB, ZNF766, PAQR4, AMBP, MTBP, BEST2, TRIM40, SPTBN4, ST8SIA6, OSMR, MYBPHL, CCL15-CCL14, DGKZ, GLIS1, RAET1G,
ARMC6, CHKA, RRP1B, LRIG2, HCLS1, PDZD4, MT1G, RARS1, NUDC, SRRM1, ZNF264, GGA3, KLHL18, ACLY, CHURC1-FNTB, PSMC2, CRYL1, KCNJ1, APOL4, JADE2, POLB, KHK, GRM5, DPY19L4, CHST15,
CST9, B3GNT4, IL4I1, ATP5MC3, METTL2A, BCL2L2, SUSD3, ZSCAN16, ELF5, CCDC136, RAB3C, TBCD, POLG, GXYLT1, PTPRCAP, MYG1, H2AZ2, CUEDC2, ITIH3, ERMP1, RAI14, NLGN2, KLHL26, COPB1, ECE2,
TRIM6-TRIM34, LYRM1, RAD51, SEL1L, FMN1, FBXW8, MFSD2B, VPS29, RPS6KC1, ORC1, HDAC5, CDCA7L, ULK4, KLHL41, UNC13D, CCND1, SNRNP70, ALDOC, DAB1, ADCY10, HIRA, TCHHL1, LITAFD, IGF2BP3, TNFSF12,
RPL38, NABP2, CD226, IGHV7-81, THAP2, CASP3, NEUROD2, CPM, FANCE, MAP3K12, DDX21, SLC71A3P, PDSS2, SIGLEC9, CNGB3, HMGCR, SINHCAF, USP42, MEN1, CCDC102A, HOXD10, TIMM10B, ZNF280B, DLK1, CHURC1,
LARS1, SDK1, RYR1, GJB2, CEP126, TRAPPC2, CSMD1, LRRC3C, USP51, SREK1, IGKV2D-40, TMEM126B, GLS2, PLEKHO2, BRICD5, ZNF843, DPH7, BBC3, BRWD1, KCNK4, SPATA4, NUDT4, HSBP1, SMYD4, MED16,
ELAC2, FUT9, ZW10, DNAJB11, PSMB9, RHOQ, NT5DC1, CEP20, ABCB10, SP3, MAPK15, PMVK, OTUD1, CSNK1A1, NAGA, MRPL35, BMI1, TJAP1, SYS1-DBNDD2, PDE12, KCMF1, TSPAN2, WNK3, CMC2, ZNF491,
FBXO9, P2RY14, CHGA, ABI2, XPOT, ZNF425, SERINC4, TRDV3, RNF19B, ABCA6, PLSCR3, GPSM1, GPT2, NFE2L2, LRRC42, CBFB, LBHD1, BCL2L14, PDGFD, FUNDC2, CCDC88C, SNTA1, TPP2, USP50, JAKMIP1,
GABRB2, MCM4, SLC35B2, SLC25A2, ELAVL3, PTPN21, BTN2A2, MCAT, NAIF1, MAGEF1, TXNDC2, SLX4IP, POGK, PIK3AP1, CWF19L2, MYADM, LEMD1, PITRM1, TTC29, NDUFAB1, CRB2, HMSD, AASS, HSPA4L, ADAMTS12,
KBTBD12, MPHOSPH6, NIPAL2, RNF26, CYP4F3, WBP1L, OTUD7B, FEM1B, RNASEK, TNS1, PCDHGB3, F2, ASAH2, ZFP90, RTL8A, H2AC14, DMAC2, FAM8A1, ENPP1, HPGDS, DPYD, FAM161B, VSTM2L, CCDC6, SLC35F1,
DYRK4, TUBAL3, TMEM217, UTRN, CYP4F22, SNAP29, GPATCH1, TANGO2, ATP2B2, HES5, ARL6, TSC2, ARHGEF18, C11orf96, PDGFB, PILRA, SCML4, AGR2, ABHD17A, ACTMAP, FAM151B, ZDHHC22, CDCA4, NDUFA12, SERINC2,
FSAF1, NT5C1A, USP3, NAPG, ARMC1, C1orf198, SLC1A3, HIBCH, MTMR1, NADK, MAP6D1, RPS16, MAP3K2, MARCKSL1, GNPNAT1, CIRBP, MOSPD2, RNF14, ANKZF1, SLC9A2, CRABP2, ERV3-1, STAM2, F5, CSTF1,
CMTM7, PHGR1, FKBP8, ZFHX2, PCNT, KXD1, SULT2B1, SRPK1, MAP2K3, SOX30, TMEM47, GPR137C, ARG2, FNIP1, PATL1, SKA2, EMILIN3, HHATL, ARL4A, ABCC10, DNAJC17, PRMT3, BIN2, ANO2, PRKN,
AQP10, HMGCS1, GASK1B, RPL3L, PLEKHM3, HMG20A, KDM4B, THBS4, CAPN1, TEAD4, F2RL3, SDC1, PRND, IFT56, ABCA2, FNBP1L, CARHSP1, ZNF212, ADAMTSL5, GSK3B, BMP2, PTPN11, APLP2, ARCN1, SMO,
PLBD2, RIPOR3, CD200R1L, TNFRSF4, STX1A, SIRPB1, RAB11FIP4, RHEX, SLC39A9, MTHFR, MYEF2, ZFTRAF1, ADGRV1, TRIM52, LURAP1, GOSR1, ANKS4B, ARMC5, HR, ANXA2R, ANKFY1, B3GALNT1, MDH2, DBNDD1, ZFAT,
CARMIL1, IER5, MRPL53, RNFT2, GALK1, MEIG1, ZNF12, DBN1, BRINP1, CCDC157, CAMK2D, JKAMP, PTK2, RPN2, IPCEF1, TMEM106B, CDKN2AIP, CNTN4, ARHGEF2, PRUNE1, EOMES, KCTD11, ACTN3, TAF15, SLC37A2,
GJD3, LIF, RAB42, ATOSA, TRAV29DV5, PLIN3, FAM117A, THOC2, LTBP4, RELL1, RNF38, KIAA0586, TYW1, MTSS1, DAO, CIZ1, POLR2M, RSPH3, EIF4ENIF1, ZNF90, IDH3G, CNOT7, PDHB, WLS, PITPNM2,
OR52A1, TTLL13, LRRC8E, APP, SBDS, CHAD, DDX18, IGLC2, GPR12, KIF20B, GZMM, KLHL17, SECISBP2L, IFT25, IPO9, RABGAP1, CD248, SMPD1, FGF11, ATG4B, UBL7, TMEM255B, ZNF33A, RDH10, SUCLG1,
GSDMB, KIF18A, RPS27, LEMD2, COX6B2, B3GNT6, PSMA7, KGD4, TMED8, DIP2B, ENTPD5, CLASRP, NELFCD, CDC50A, GPT, PRMT2, DOCK1, SLC5A2, PCCA, HIPK1, CC2D1A, NELFE, KCNJ2, TUBGCP3, ARHGAP20,
UBE2H, NKPD1, GTF3C2, B3GALT6, TMCO6, DIAPH3, HNRNPM, FKBP9, PDZD8, ZZZ3, RNF40, EXO1, RHOB, DAPK1, TFAM, NCOA6, ICA1, MEPCE, RNF39, PRSS21, RPS21, SOCS5, COX4I1, MAML1, RRS1,
FAM219B, INTS3, RAB13, DIPK1C, PRELID1, LRR1, TRAM1L1, TMEM182, PNKP, MUCL3, C1orf50, C20orf204, MAGT1, SCGB2B2, DYNLT3, SHOC1, EIPR1, KRT3, ACP7, FOXQ1, CHMP4B, UROS, ANAPC5, M6PR, CDIPT,
ENTPD7, MORN5, IZUMO1, RBFOX3, HADH, SORBS2, TBX22, MYH7B, KRTAP1-3, CNTD1, RPL13, RIMS4, HOXD8, SQOR, VIPAS39, PRKD3, DUSP3, ALG6, EHF, CSGALNACT2, TMEM109, DNAH3, STAG1, COQ10A, METTL14,
BTN3A2, RNF186, GRHL3, RPL31, ZNG1A, BAG6, KCNJ5-AS1, ZDHHC23, MAL, RNASE6, DBR1, SH3GL3, SLC1A5, CYTL1, MED11, PKDREJ, PROSER3, ST18, ABHD5, EPS15L1, SRI, TFB1M, FOXC1, DCUN1D1, HELQ,
H3C1, GABRA2, RNF207, RPL22, ZNF664, CNIH1, BCL6B, ELOA, APOBEC3G, HUNK, ORMDL3, RNF151, AKR7A2, FOSL2, MYL11, KLHDC7B, GPR65, ANP32B, SLC29A4, MRPL48, DCAF11, THNSL2, ZNF43, ZNF69, MACF1,
MAGIX, ASPRV1, RAB5A, ATP5MG, GLYCTK, REPIN1, CENPS-CORT, GPR108, PMS2, AK7, FRRS1, ALG9, ADAM33, RYBP, CAPS, ZNF507, SEZ6L2, VDAC1, PRKCQ, NOD1, CYP2B6, DGKD, CDC42BPB, CBX2, IGKV6D-41,
CLUL1, IRF8, UNC13B, SPTAN1, TTC5, CPNE6, MED7, RGS12, PFDN6, RPL5, CSGALNACT1, THSD4, SCGB1A1, LHX8, C22orf23, GORAB, SLC46A2, MATN4, BAK1, NT5M, MARCHF3, PPP1R36, PLCG1, PPP1R3E, CYP4F8,
PRR36, UBE2V2, SLC6A6, JPH2, PPP2CB, SRP54, SAMD12, KIFAP3, CRCP, CNNM4, CC2D1B, FHIP2B, TMEM198, ZNF140, ASXL3, PIANP, SLC35A3, GTSE1, GDF1, CDC42EP4, IL7R, ESF1, CSK, AHI1, ZNF613,
IFI35, ADAMTS5, GPHA2, ATP6V1C2, LINGO1, RHD, OTULIN, PRRX1, PON3, DPH3, MANSC1, PELI1, PHRF1, TFB2M, ADGRD2, TTC9C, VAV2, TUFT1, RCN2, WNK1, ATP13A1, ADGRA2, MME, LRRC10B, PRKCB,
CHMP1B, ASCL2, RBMX, ZNF331, ZNF395, KDM5D, GABPA, ADAMTSL3, OCC1, CUL3, FBXO2, CLPTM1L, APTX, RAD51B, KCTD20, KCNC4, ERI2, BBS1, SLC6A3, ZNF879, N4BP2, DPH5, PDS5A, KCNA7, C7orf25,
TLK1, FSTL4, PIGM, SMARCA5, CBARP, DERPC, CCDC88B, SEMA4D, GIPR, INTS10, KIF22, PSMD2, HPN, JADE1, SHFL, PLD2, SRGAP2, PRPF8, TMEM192, SEC14L2, DYNLRB2, CDKN2C, AFG2B, CCND3, WBP2NL,
MVK, FYB1, DNAH9, BTG4, MICAL2, SKA1, FN3K, STAMBPL1, SLC2A2, SMIM31, FAM181A, PER2, CLASP1, RPL17-C18orf32, RB1, SENP1, SIX5, GRB10, RGL4, PINLYP, LSAMP, TTLL7, FSD2, PHF6, MRPL38,
DUSP9, UQCRC1, KLHL36, CARNMT1, KLHL3, ACKR1, KIF17, PPP4R1, LRRN1, FAM3D, TSLIG2, LIG4, EPS15, EXD3, PCBD1, SMG8, PDLIM2, SFXN5, RABGGTA, PROZ, CPN2, ATL1, ARHGAP26, FMN2, ATP9A,
CITED2, TTC33, DCAF5, CPNE3, HTR3C, SLC23A2, CDK6, ZNF280A, PDZK1, SHMT1, AURKAIP1, CBX4, AGTR1, POP4, TBC1D15, PANK1, HLA-DMB, PRKAB1, RALGPS2, TM9SF4, EIF3D, ACADM, BSN, EIF2B4, PLAC8,
RABL2A, SURF6, FAM13C, HEY1, SEPTIN1, CYSRT1, ALAS1, OXT, ANKRD22, ACOT8, TGIF2-RAB5IF, DCTD, ITM2C, AK5, MGAT3, SPMIP6, ARHGDIB, PRPF39, TRIAP1, ZNF577, PNOC, ANKRD18B, DYNC2H1, SFT2D2, HECTD1,
LRP10, GSPT2, EXOSC6, PPP4R3B, COL4A5, TDRD6, ANTXRL, C21orf91, NPTXR, ATP6V0A1, MVB12B, PARD3B, SCD, SLC16A6, PNRC2, MAST3, HMGCL, CRTAC1, SLC13A2, HNRNPF, PLP2, SH3GLB2, POU5F1, RBM7, MEF2C,
IL17RC, PTBP1, KCNK3, DDX19A, S100B, SESN3, LGALS4, PSMA6, ASTE1, SUSD2, BSDC1, CA2, CACNA1D, PGCKA1, OR7A10, GOLGA4, FOXP2, MBP, HIP1R, MARVELD1, CEACAM21, TTBK2, CATSPERG, INO80D, CCDC191,
FRMD4B, FAU, DOK2, MACC1, PABPC5, SCN5A, UBL5, OLFM3, GM2A, TENT5C, TUSC2, ADPRS, UVSSA, LONP2, PLK4, ANAPC15, RFX2, SRP72, ANKRD53, VIM, C3AR1, GPS1, CGN, CLCN4, USP32,
BLTP2, CDK7, LYSMD2, EPB41L4A, RAP2B, ZFPL1, WASHC4, ACAD8, BPIFB1, CPXM2, PDIA4, C11orf21, CDHR2, MC1R, ENO1, ZSCAN32, IGLV1-51, TMEM154, IGFBP6, CPVL, COL9A3, SPINT2, ANXA4, VKORC1, SCIMP,
MST1R, METTL16, GNB2, H2AC21, SH2D3A, PPP4C, RBM4B, SNX29, USP30, CASP8, PARVG, CDYL2, STX6, PRRG1, ORC6, MAGEC3, ETFA, NEU3, ANKRD37, SDF4, ANKRD52, RCCD1, LOXL1, ZNF322, PHF14,
NBEA, SCN4A, ABRAXAS2, IER3IP1, CD8A, YAE1, ABCD3, UHMK1, LIPT2, STIL, KCND3, CIROP, TM9SF1, TMEM120A, SHE, WARS1, ARSK, RPS6KA4, TIGD2, PROX1, FAM193A, TMEM62, MALL, EPHB4, ZNF528,
CDKL3, DNAJB1, PAPPA2, PLPP3, TERT, QNG1, TOMM20, RPA3, TOE1, INPP4A, FRMD1, SMOC1, COPS5, CDH5, VWA8, RALBP1, MTTP, YEATS2, RPL32, TCF24, NUP214, CTSH, LSM7, C8orf44, UXS1,
RELB, CD274, CACNA1S, MMAA, NEURL1, CPNE9, SLC44A3, HDDC3, IFT20, UBE2D2, RAB3A, HAS3, POP5, NKTR, TMEM82, UNC5CL, SLC66A2, PDE4B, DYNC1LI2, CRIPT, MYOF, HPS5, ZNF623, CCT5, RIMOC1,
NR1H2, RGS22, DMTN, DOCK3, RGS19, DNAJC27, ASNSD1, SNUPN, GADD45A, EEF1E1, MTIF2, STARD7, SLC18A2, ASCL5, FBXL6, UBR4, UPK3BL1, TDRD12, ZNF678, ZNF875, TMEM41B, DNAAF3, PLA2G2E, CRLF2, GABRA6,
SH3BP1, CD46, ELN, CRTC2, NANP, CCNT1, MUC12, NSFL1C, C2CD4A, SF3A2, ETFBKMT, IL24, ZNF654, POLA2, AIMP1, CCNK, TMX4, PAPOLG, CHRNA4, CTSA, TNNI2, GNPDA2, CLEC11A, CSPG5, SMG9,
DZIP3, SCAF1, GTF2H2C, ZNF512, VAPB, TRIM71, OR6V1, EOLA1, GSDMC, NSD2, PTCRA, FADS3, SLA2, TRO, GGCX, DAAM1, CHMP7, KIF21B, CLEC4G, ZBTB12, C2CD2L, PARD3, POGZ, FAHD2B, ZSWIM4,
MPP1, WFDC2, DOCK5, MTOR, SPTLC2, NOD2, CANT1, EPHX2, TLN2, EEA1, ATP6V0A2, TRAPPC14, ZNF208, LOXHD1, ST6GALNAC4, ATXN7L3, OFD1, RIMS3, ZNF746, IDE, D2HGDH, ZNF772, CAMSAP1, GEMIN6, PITPNB,
CBLN1, GABRA5, CFAP418, SPINK4, ATXN2L, ASH2L, BCAR3, H1-0, PDZD11, HLA-DRB1, MAU2, MAP4K4, KCTD21, SYNGR2, GNS, CPS1, COMMD9, KLC1, SLC25A27, GARNL3, ADPGK, HERC5, GLUD2, WIPI1, ABT1,
TRADD, TMEM243, EPS8, AIMP2, PPHLN1, CHCHD4, ELOB, CIC, BMP1, WDR89, POU2F3, ZNF81, NANOS3, DOCK2, RASL11B, KAT7, SEC24A, INSYN2A, LGALS1, GATC, RCAN1, PLSCR2, FAR2, ZNF235, BEST1,
RPH3AL, SLC1A6, MUC20, DPYSL4, GUK1, TTC21B, JHY, RPRM, ZNF579, RGS4, AKTIP, C2orf92, AKAP13, NOS3, TP53BP1, GPR17, CCDC83, DMXL1, GRID2, RAB25, OBSCN-AS1, ZNF285, HOXD11, ZFP62, TLE2,
FBXO45, CYP1A1, SCNM1, ROGDI, AP4S1, PTP4A1, LAMTOR1, VEPH1, ZC3H12C, N4BP2L1, KLF15, REEP5, SERTAD1, MMP3, WDR5, MIR1915HG, MGAT4B, GGT5, UBA3, RNF149, MEI1, ADGRL1, DRC10, GRHL2, TEAD3,
CENPE, LARP7, HAUS6, ANAPC1, MYL12A, CEP85L, PIK3CD, SUGP2, ZNG1C, GDPD3, TLR9, C16orf86, RASGEF1A, CXorf38, AHDC1, SVOP, INPP1, CNGB1, NFS1, TMEM167B, CCNJ, BARD1, SERPINA6, FIGLA, TIA1,
MAK16, CRELD2, LAT, EPHB3, CAPZA2, HMGB3, ECE1, PPIL6, NAB2, FAM227B, SLFNL1, CFAP126, SMARCC1, LRRC47, DCDC2C, SLC35D1, ANK2, CYLD, MGAT5B, CSE1L, EIF3M, FAM163A, SCG2, MEIS3, CDC42EP5,
GCA, CST3, TRIO, NATD1, RHOBTB1, ZRSR2, PDE4A, PRR29, SOS2, CYP1B1, NCOR1, APOOL, RNF220, DNAJA1, ZNF334, DNALI1, EPB41L1, EMD, TTC28, DGUOK, ERI1, PAPLN, NTAN1, NUDCD2, RANBP10,
AAK1, CSTF2T, SLC26A6, SPTB, NXN, HOXA6, MYL3, BCL9L, RGS8, MAP7D2, SEPTIN7, GJC2, AUH, PET100, E2F4, HTR1B, SMIM24, SPRYD7, RNF225, PEX7, HSF4, GBX1, BANK1, SPTSSA, EVA1C,
MAB21L4, TAF1B, CA11, ZFP91-CNTF, PLD5, MYO1C, DDI2, CDC16, DDX24, YIPF3, CLPS, ANKRD36, DNAH14, SOX15, DNAH10, KRTDAP, LOC102723971, SPAG4, DDX51, LCE1C, SSH2, PHLDB2, SDHAF3, BTBD3, C18orf32,
BID, ACTR3B, CIP2A, MCMDC2, GSKIP, VAMP3, BCKDHB, SNAPC4, ZDHHC7, EPHA7, TIMP4, TMEM210, MRPL4, EMILIN2, DGKG, RNF130, CA8, HDAC10, PPP2R5B, MRPL44, USP1, PPTC7, CLN8, NAA35, MVP,
HNRNPR, HMG20B, CCNY, ATP6V0A4, C12orf60, GIMD1, DMRT1, COG8, H2BC15, ART5, TYRO3, CPT1B, OXA1L, ZFP36L1, ZNF502, BRI3BP, ELMO1, JDP2, C4BPA, SLC25A11, PHPT1, RAD52, VARS2, RHCE, WIPF1,
FAM174B, CEP85, MBLAC2, SNRPC, SLC71A2, TMEM178B, RPUSD3, TBC1D32, SFRP4, SREBF2, SUSD1, GPRC5B, ADI1, GCK, RCE1, ALDH1A3, DENR, SIRPG, RMI1, TMEM183A, ZNF644, INCENP, SLC25A22, TK1, TRAPPC13,
PTRH1, OCEL1, H3C15, CCDC167, RNF4, CTBP1, RUMY2, SVBP, SNX6, IRS1, SLC24A3, MBD6, CCDC148, IGSF11, CAMK2A, HSPB6, RPL34, RIT1, LPCAT3, C9orf50, TET3, CYSLTR2, GALC, ERAP1, SNX4,
ZC2HC1A, GTF2A1, PLCH2, RTL9, TSPAN33, LAX1, SDCBP2, SLC31A1, SEC13, PPCS, EVI5, SCARA5, KPNA1, TMSB4X, CACNA1F, VPS4B, LIPT1, MAGEA12, CADM2, CLEC4D, MAPKAPK5, GABRR1, CYB561, GTF3C6, PIGG,
ZBTB42, FAM162B, RBSN, ALOX5, GRK1, UBE2QL1, TAF1C, MUL1, HCFC1, FERMT2, SLC22A3, TUBB4B, C1orf21, FANCC, GCSAML, H2AC7, FAAP24, CCNI, HSPG2, STX12, EHMT1, SLC22A17, PTMS, TESC, CCDC74B,
IQCB1, STX19, EMC1, RECQL4, DLX3, NRG2, GBX2, S100A13, JAG2, UBE2I, POU2AF1, CEP135, TMEM234, KIF11, NAA16, LIG3, CCDC51, ADAMTS17, OR9A2, ANKRD13D, TTLL9, AFG1L, SLC7A11, PTPRF, ERICH6B,
STAG3, MCCC2, PRDM15, DNAAF1, RECQL, MIX23, PPP1R42, FOXN3, IK, PRELID2, PUM1, NKX6-1, ATP6V1B1, MYO18B, ARPC1A, LPIN1, PWP2, CD63, EBP, SPACA6, COL2A1, USP48, FNTB, ELAVL4, NDUFAF2,
GPR180, SKA3, RBM25, DDX53, HNRNPUL2, UBE2B, ZNF630, FAM229B, WDR83OS, ETV2, SDF2L1, BRD3, RPE65, KIRREL2, KDM5B, SLC25A19, PPP2R2C, ROPN1B, ZAP70, DNHD1, PRH1, PIAS4, CT83, C14orf39, SMIM39,
MMP19, NBEAL2, MAEA, VXN, MKX, CD302, PMP2, GTF2H3, SHC2, SNRNP27, MTFR1, GRK6, FAM135B, PIWIL3, ANKRD13B, JAK2, FBLN2, GLRA3, AKIP1, TRIM59, SLC17A6, DCLK2, SLC12A7, PRR5L, ATN1,
SLC27A2, GMNN, ERP29, OXTR, ZNF814, ITPR1, PUM2, SLC9A9, CRYBB1, CDK11B, FSIP2, ATOH8, C2CD4B, PBRM1, HEMK1, IKBKE, LRRC43, PHF3, TSPAN31, PSPN, OXSM, C15orf40, RGL3, LDAH, ATP6V1E2,
ATG10, STARD3NL, MGMT, EXOSC3, SULF2, PRKAR1B, CEP63, KYAT3, GANC, DPY19L2, ZNF808, ING5, EYA4, TMEM94, ACTR8, ZC3H8, TRPC4AP, YTHDF1, MT-ND5, CTBP2, FPGT, INTS6L, PCSK5, SMIM30, ELL,
TERF2IP, RGS9, INO80, VPS53, TAF10, C18orf21, ADH1B, DVL2, C10orf143, EPB41L5, TMEM123, IMP4, ALDH5A1, UBA52, EIF2S3, PRNP, TMEM9B, ZNF585A, FZD3, XIRP2, WWP2, STX5, NFAM1, TSEN34, ATOX1,
MASP1, ADGRG3, CILP, PACS2, TRMT11, FAM133A, NEURL1B, ZNF726, MTMR11, ATG9A, HSPA2, TRNP1, ADRA2C, ITGB8, ATP5PO, MRPL12, CSNK1E, TPST1, ST6GALNAC6, WNT2, PROM2, UQCRC2, PTGES, MCAM, FNBP1,
GALNT13, ZNF578, NUDT5, RAB20, CLU, KANSL1L, SNX8, ZNF687, RRAGB, LMNA, EFHB, GAD2, CCNL2, VDAC3, ZAR1, GALNT3, COA3, UBE2E3, TCEAL8, MS4A6A, FAM89A, MPHOSPH8, B9D2, ATP11B, C1orf174,
FCRLB, GDF3, MRPS9, ACOT4, MSX2, CCS, CPSF4, TMOD1, PRICKLE1, TRAFD1, NT5C2, CD58, ATF7IP2, CHDH, HTT, HACL2, MOB1A, LACRT, YTHDF2, POLR1B, TCF7L1, MAPK11, TTC21A, C4BPB, AGBL1,
SCN2A, QRFP, NIPSNAP3A, COX20, CRISP2, FBXO41, ITPKA, LRRC8C, NUDT16, WNT7B, METTL9, CAPN3, GK, HLF, CYRIB, NEURL4, IFT22, PLAGL1, VSTM2A, RAP2C, CD27, ZCWPW2, NR4A1, RASL12, PIGA,
CCR4, PEG3, CALCB, DENND4A, MAPK6, IDI2, CHRNE, ZBTB3, QTRT1, PLCD1, ZNF444, HSF2, ZNF367, SLC49A3, NUS1, DEPDC1B, OR52N1, TPI1, TM4SF19, INSIG1, KCNK6, RPS20, OVOL1, SLC7A1, FHIP2A,
NOL4L, SPRY2, ZNF692, LMBR1L, PSMD1, FAM169A, P4HA2, DNAJC14, SGPP2, SALL2, IBTK, NPHP3, PSTPIP2, SRRD, FXYD7, GOLGA2, KMT2E, GON7, CCDC73, CTSD, RIPOR1, RPS6KL1, RBFOX2, RIOX1, NECAP2,
SLC51B, NQO1, TYMS, GRIN2D, SRSF7, LTAP1, CADPS2, FLT4, SKIDA1, PSMC5, FTSJ1, BEGAIN, TEDC1, GOLGA5, BAZ1A, NEK4, FAM149A, DYNC2LI1, GABARAPL1, WNT9B, NKX3-1, EMP3, NRBF2, SETD6, RPL23A,
DMXL2, L2HGDH, SPATA2L, EXOSC2, DDX5, CCDC85C, MTCL3, SH3TC1, HOXC13, VPS11, NR2C2AP, RUFY3, TRMO, ANXA6, RNASE11, GLIS3, ATG4A, LSMEM1, TXLNA, MLLT10, COG2, BMERB1, CMAS, COQ6, ZNF449,
KIF26A, EHD4, CLIP4, CLMB, SLC25A52, FCER1A, HOXA13, DZIP1, ATE1, HMCN2, FGF22, C6orf62, SLC35H1, DOLK, GET4, ARHGEF4, NAT8, CBR3, PPP2CA, ZNF487, PLEKHG6, ZNF517, CENPI, GABBR1, CFAP157,
PCSK6, COL20A1, ZFPM2, LY6G6D, NDUFB8, ANTXR1, RBBP5, ABHD12B, CDC20B, DZANK1, UNC5A, ATP2A1, ABCG1, PEX11A, NLRP6, PGBD5, CCN1, TGM1, INO80C, ACTR1B, NFIB, ADAMTS9, CDC42EP2, NKAPD1, BUB1B,
AP2B1, G0S2, FBXL3, PIGC, FKRP, SLC9A7, TFPI, RANBP1, PUS10, ZSCAN26, ZRANB3, TGDS, NCLN, ACTL10, SLC26A5, EXOC3L2, SESN1, HBEGF, ZNF283, GDE1, KLHDC10, AQP5, SCMH1, VANGL2, SMKR1,
DNAJB4, ATP1A3, VPS35L, SLC47A2, TAP2, GALNT9, SLC66A1, MBD5, BFSP1, VPS26A, MYLK3, ZBTB7C, TMEM203, CASKIN1, GINS4, HJV, HPCAL1, RPRD1A, RGPD3, TMPRSS2, MAPK9, SMARCD2, ABL1, LRRC46, KLK2,
DSC1, PLAC9, C1orf232, TOR3A, ESRP2, GPR27, IFNGR1, STXBP1, RPL36, STBD1, UQCC1, GARIN5B, VRTN, NLN, HOXA4, TGS1, ZDHHC24, SRGN, NOAZFP, TMEM272, PCDHB2, H2AC6, EFCAB5, BMPR1A, VGLL3,
TRNAU1AP, MPV17L2, ARHGAP24, PCDHA5, ABCC12, ATP4A, PROCA1, ZIK1, FDXR, CMTM3, INTS6, RHBDD1, RWDD4, KNDC1, DERL1, NACC1, COL1A1, ANKH, ARL13B, SMIM22, SCARB1, COL6A3, MOCS3, FCHO1, ELP4,
TPR, DHDH, TCAIM, DNAJC3, ASAH2B, SDHAF4, PRKRA, ZEB2, TIAM2, KHDRBS1, CSTF3, KNG1, INPP5K, KLHL2, LRP12, CEP128, ZNF286A, NBPF12, GCSH, EIF2D, TMPRSS5, SLC7A5, SNX12, MEGF9, HBZ,
MRPL11, PIP4K2A, NDUFS7, NME5, TINF2, KATNAL1, ST3GAL2, UBE2J2, BAHCC1, GBF1, TMIGD3, SOD2, UBA6, CHCHD10, TIGD4, CLPP, WDR1, ZXDC, PIGU, RGS6, SACK1E, RABL2B, CRBN, NKAIN4, ZNF470,
SRSF6, TRAV13-1, UBE3C, SMURF2, RPL22L1, ZNF236, MLXIP, TBX20, ESYT2, MEX3B, CWC22, ATP2B1, ANKRD44, CCDC82, MUC4, GTPBP4, FZD1, GNAI3, NBDY, MRGPRX1, AMOTL2, EPB41L3, PUS3, ZBP1, LRRC3,
AMZ1, CCDC28B, PNPLA4, SNRPD2, NDUFAF7, RNF138, CRHBP, GPAM, NES, POLR3C, CELSR1, PRR25, RAB5B, KBTBD6, NCAPD3, MNAT1, TIAM1, GULP1, ZDHHC20, MYH10, SARS2, OIP5, LMAN1L, FOXJ3, CCDC43,
ATP6AP1, CYBC1, TNNC1, SCYL1, LRFN3, TMEM126A, COL4A3, ORC5, CCDC39, TSPAN9, CAMKK1, TRMU, TMTC2, LIPJ, MFSD6, PPP2R3A, PHF19, PSMD4, PGBD1, ZFC3H1, ZC4H2, TM4SF4, MYO15B, SMOX, RPL19,
TARDBP, TCF12, UBE2E2, UPF3A, USPL1, DHX33, MATR3, TFE3, BIRC3, TANC1, RNPS1, TMEM216, STK10, AKAP12, MAPRE3, CUL9, MEST, FBP1, PA2G4, BEND4, CENPQ, CBX5, PDE3B, RENBP, CNNM3,
TTC23L, GLCE, CHST9, GHDC, P3H3, DR1, KCNH1, ALOX12, ERBB3, GRIN3B, DCPS, ZNF596, SCNN1B, HRC, ATP6V0E2, PAG1, PLEKHS1, PIK3CB, DMKN, EPHA10, PRAF2, TM7SF3, SCNN1A, GEN1, RAB9A,
ARPC5L, KCTD10, KLHL42, ARIH2OS, TESPA1, SLC17A2, MCEMP1, TIPE1, PCDHGA8, ARMCX4, SSBP3, SERPINA11, TMEM106A, NMRK1, MISO1, VPS52, UBAP1L, SMARCD3, NTPCR, RNF208, LUC7L3, PTPMT1, DEFB136, PCDHGC3, NEDD4L,
GPATCH3, TRIM24, RHBDL1, NPHP1, CDH11, CXCL2, CYP2U1, GTPBP2, HTR5A, WDR86, CAD, RLIM, GPR87, FAM221B, ZNF17, RPL39, FEM1C, MRPL55, MMS22L, TIGD1, TOMM7, BEND7, CDC42SE1, MRGPRX4, METAP1,
PARS2, THUMPD1, TRIM13, FAM182B, IRAK1BP1, FBLL1, IFTAP, FAM135A, CASKIN2, RAB11FIP5, MARVELD3, TNFRSF11B, ABHD1, CD40LG, MAGEB1, CFAP95, EEIG2, UBE2K, VMA21, C8orf34, DAGLA, SIGLEC6, MARCHF6, TM4SF5, RNF168,
DGCR6L, RFXAP, APLN, CLPSL1, APC2, ZNF681, LHX3, ECT2L, CYB561D2, RUNDC3B, PYROXD1, MEGF10, JARID2, RAB11FIP2, METTL18, PTH2R, ROMO1, ST3GAL4, KCNMB2, BOLL, PCBP1, SNRPN, ST20, CPLX2, ESAM,
IFT80, MAZ, RDH14, SMIM10L2B, MAGEC1, CBFA2T3, GABRB3, GNB4, TMEM128, CDYL, GLI3, KCNAB2, PAEP, ZMAT2, MMP2, DUSP15, SHANK1, SLC25A29, SLC6A4, DDX59, HPS3, GALNT11, KLF13, TAFA2, MCC,
PRKCI, BCKDHA, SLC16A13, ITGAE, RAB5C, CNPY3, DUSP14, NPW, PTPRG, CFDP1, PFKL, PIMREG, NTSR1, SFTPA2, SLC9A8, STK11, AIFM3, MSRB1, PBLD, RIPK3, PLA2G6, MEGF6, GCN1, ABCC9, PLCB3,
HDAC7, TBCK, ZNF718, CLTCL1, CDK5, LFNG, PARD6A, TRAV8-3, TRIM23, RPL13A, PJA1, SMC4, UBAC2, FAM89B, THTPA, SDCCAG8, TMEM263, ANXA1, ERICH1, TRMT6, CTNND2, TANC2, DNAJB9, SUN2, TMEM14C,
COL17A1, ZNF768, DALRD3, TTC39C, SLC4A2, KLHDC3, SLC9A5, GRTP1, A1BG, LRRC71, TSNAXIP1, CYP2E1, SMIM13, BICRAL, SCIN, GRAP2, ST3GAL1, ZMYND19, DAP3, SKOR1, TICAM2, NOP58, ACTN4, PEX19, ADAM12,
TDRP, IGFL4, POLR2I, NTNG2, DCLRE1B, BMP2K, MRPL15, EMP1, RPRML, TBCB, C12orf56, ASB3, KLK15, THAP1, TIFA, STAMBP, CCDC106, SYT11, CYRIA, NSA2, CAGE1, KDELR2, BCKDK, RSPH6A, YPEL4,
ZNF717, MIMS2, SCAMP2, FGF8, GTPBP8, PIPOX, TRIM61, TOM1, RNF157, CORO7, TMEM98, SNAP47, SERINC3, CHD5, SATL1, PIKFYVE, RGSL1, EXOG, ELFN2, COMMD7, SPG7, ERN2, MMRN1, NUDCD3, ZNF594,
MRPL57, CPT1C, AP3B1, DLG5, RPL10A, VAV1, COL8A1, SSMEM1, C5orf58, MSI1, SLC12A6, HEATR5A, TVP23C, CCNT2, QPCTL, EIF4A1, ARRDC5, ITPR3, IGF2BP1, PDXP, HAPLN3, CTSO, HRAS, TUBA1B, FFAR4,
SH2D5, SOX12, TSLP, FBXL18, RUSC2, SMG7, BMP4, MIF4GD, SHQ1, CLVS1, MAT2B, LRBA, SH2D6, MBNL3, MBTD1, UBB, PIK3R3, NAA30, STOML1, OBSCN, BCL2L11, TSHZ1, FRMD5, UBXN1, ZNF576,
P2RX3, SUCO, FPR1, ROPN1L, XPR1, GRB7, KIF15, RFTN1, PPM1H, IFT88, IYD, MMS19, STXBP6, AHCYL2, SLC15A4, HEXA, SPMIP8, CEBPA, FGF13, METTL26, LHFPL3, TLN1, MED14, SMG1, RAP2A,
RASA3, MESD, TMSB10, LIX1, GPC1, DGKQ, ST8SIA4, PRDM4, STAT5A, PYHIN1, ARSA, NUP210L, FOCAD, PLEKHB1, HS3ST1, CHGB, SERF2, PCDHB5, ATXN7, MRM2, DLST, LYRM9, DNAJB2, TACSTD2, PAFAH1B1,
MED24, RAB3GAP2, MRPS5, CALHM6, PPIL4, STK32A, CXorf65, APOBEC3B, CAMTA2, C20orf96, GGT1, ZNF143, METRNL, NANS, CYGB, SLC41A2, AADAT, LRMDA, SLC2A6, NADK2, MAN2C1, ERICH5, MED27, DARS2, SNF8,
ZNF441, PLB1, ZIC2, NHERF2, RBCK1, CCDC87, PAXX, HIC2, FUT7, BBS7, ZNF699, SRSF9, SLC34A1, DNAI7, FNDC10, HMGN4, IL15, CINP, SMPD3, KIF3C, LRFN5, RBM20, UBR7, NR3C2, ABCC8,
MYB, NHLRC4, MYO18A, EPG5, C9, CGRRF1, ZCCHC18, HECA, PIGV, GEMIN4, TRMT2A, SNCG, DDHD1, RASSF5, UGDH, AAGAB, ARHGAP27, ATP10D, ANO6, CCDC13, HSD17B11, BAP18, CNGA4, CLDN1, MARCHF5,
MTARC1, STPG4, CEP131, ATG5, NXPH1, RALA, CTNNBL1, MTHFD2L, RSPH1, IGKV3D-20, TATDN1, GPR35, CAND1, TMEM87A, ZNF165, PYCR1, SHISA4, GP9, RBM28, ADCY6, PFDN5, PLRG1, NCMAP, CHST14, LNX2,
CEBPD, UFSP2, IFNLR1, KL, ZNF207, FHL3, AHSA1, METTL6, SAFB2, SHD, DDAH1, IFT54, BAZ1B, ZNF251, ZKSCAN4, PITPNA, SLC16A4, TCF7, GPATCH2, ARMH1, FLACC1, FBXO21, AK3, TSFM, CDKN1C,
MIMS1, NDUFAF3, SRSF12, CES4A, TLE3, CCDC150, IQSEC1, GALE, DEAF1, AFMID, CFAP206, C2, CXXC1, BBS2, PCDH9, PCDHGA1, KIAA1755, PACS1, AS3MT, MID1, OGDHL, IKBIP, TCTN3, CD99L2, PGAM5,
CFAP99, AXIN2, WDR48, ATF6, ZDHHC3, IL3RA, EPHX3, CETN3, RNF185, TMEM248, ODR4, PCSK4, GRK4, DENND2A, RTP5, ZBTB46, COL4A1, VGLL4, CTNS, MSH4, TP53RK, TMEM200B, C11orf98, TRBV27, RUNX2,
ISCA1, GABARAP, UBALD1, NDUFB7, AGBL5, KNSTRN, TNNT2, CISD2, MSH6, GSTO2, ZNF786, NELL2, ADRA1B, STAM, FZD7, MYCBP2, C6orf136, COPS9, PDE1C, ZNF30, ELK3, MRPS11, SLC25A43, PPEF1, PIK3C3

Transcription factor: ELF1 (E74 like ETS transcription factor 1)
